Organism: Homo sapiens
Source: Gene Ontology annotations
Aspect: biological process
Evidence codes: IDA direct assay; NAS non-traceable author statement

Genes annotated directly (4):
- AQP1 (aquaporin 1 (Colton blood group)): involved in, IDA PMID:16682607
- EDN1 (endothelin 1): involved in, IDA PMID:16820593
- HBA1 (hemoglobin subunit alpha 1): involved in, IDA PMID:8292032
- HBB (hemoglobin subunit beta): involved in, IDA PMID:8292032; NAS PMID:8292032

Complexes and other annotated entities (1):
- Hemoglobin HbA complex: involved in, IDA PMID:8292032

GO term: nitric oxide transport
The directed movement of nitric oxide, nitrogen monoxide, into, out of or within a cell, or between cells, by means of some agent such as a transporter or pore.
Identifier: GO:0030185
Parent terms: is a nitrogen compound transport
